Organism: Homo sapiens
Source: Harmonizome dataset DISEASES Text-mining Gene-Disease Association Evidence Scores
Set type: disease
Association: gene-disease associations from automated text-mining of biomedical literature
Measurement: association by text-mining

Genes (13):
MYOG, MYOD1, MB, PAX3, MYF5, WT1, DICER1, AGO2, ENO2, SOX2, AFP, MMP1, SYP

Set: botryoid rhabdomyosarcoma
